Organism: Danio rerio
Source: Gene Ontology annotations
Aspect: biological process
Evidence codes: IEA electronic annotation; ISS sequence or structural similarity

Genes annotated directly (2):
- spire2 (spire-type actin nucleation factor 2): involved in, ISS; IEA
- spire1a (spire-type actin nucleation factor 1a): involved in, ISS; IEA

GO term: formin-nucleated actin cable assembly
The aggregation, arrangement and bonding together of a set of components to form a formin-nucleated actin cable. A formin-nucleated actin cable is an actin filament bundle that consists of short filaments organized into bundles of uniform polarity, and is nucleated by formins.
Identifier: GO:0070649
Synonyms: formin-nucleated actin cable formation
Parent terms: is a parallel actin filament bundle assembly; is a formin-nucleated actin cable organization
